Phenotype: enlarged frontal bone
Species: Mus musculus
Database: Mouse Genome Informatics, Mammalian Phenotype annotations of single-gene genotypes
Description: increased size of the bone forming the forehead and roof of the eye orbit
Identifier: MP:0004375
Synonyms: increased frontal bone size
Parent terms: is a abnormal frontal bone morphology
Child terms with annotated genes: wide frontal bone (5)

Genes whose perturbation gives this phenotype (5):
- Dnmt3b (DNA methyltransferase 3B): Dnmt3b<tm1.1Ics>/Dnmt3b<tm2.1Ics> PMID:20439742
- Bex3 (brain expressed X-linked 3): Bex3<em1Jjcar>/Bex3<em1Jjcar> PMID:33100228; Bex3<em2Jjcar>/Bex3<em2Jjcar> PMID:33100228
- Spry2 (sprouty RTK signaling antagonist 2): Spry2<tm1.1Mrt>/Spry2<tm1.1Mrt> PMID:34423857
- Ptcra (pre T cell antigen receptor alpha): pta/pta PMID:15548583
- Nell1 (NEL-like 1): Nell1<l7R6-6R>/Nell1<l7R6-6R> PMID:16537572

Further genes annotated to more specific terms (4):
B3glct, Chuk, Crebbp, pn
